Organism: Homo sapiens
Source: Enrichr library Enrichr Users Contributed Lists 2020
Set type: gene lists contributed by users
Resource: https://maayanlab.cloud/Enrichr

Genes (30):
CAND1 CHKA CLN8 CMBL HUWE1 IL20RB KBTBD2 KMT2D KPNB1 MGAT5B MORF4L1 NR2C2 OPTN PARP1 PRPF3 RGMA RLIM SALL4 SF3B1 SYNCRIP TJP2 TMEFF2 TRAK2 TRMT6 TSHZ1
UBR5 URB2 WDR43 XPNPEP3 YTHDF2

Set: 5FAD TG mice
